Transcription factor: Dfd (Deformed)
Species: Drosophila melanogaster
Database: TransmiR v3, ChIP-seq

Level 1: binding at a predicted promoter (1):
dme-mir-10404
